Organism: Homo sapiens
Source: PanglaoDB
Organ: Brain
Germ layer: Ectoderm

Canonical markers (8):
SLC18A3, DDC, TH, SLC6A3, PITX3, SLC18A2, SMAD3, NEUROD6

Other markers (13):
- CHRNA6 (cholinergic receptor nicotinic alpha 6 subunit)
- CADPS2 (calcium dependent secretion activator 2)
- LMX1B (LIM homeobox transcription factor 1 beta)
- MAPK8IP2 (mitogen-activated protein kinase 8 interacting protein 2)
- FOXA2 (forkhead box A2)
- CACNA2D2 (calcium voltage-gated channel auxiliary subunit alpha2delta 2)
- TENM1 (teneurin transmembrane protein 1)
- KCNJ6 (potassium inwardly rectifying channel subfamily J member 6)
- NTN1 (netrin 1)
- PRKCG (protein kinase C gamma)
- SCN2A (sodium voltage-gated channel alpha subunit 2)
- ZIM3 (zinc finger imprinted 3)
- NR4A2 (nuclear receptor subfamily 4 group A member 2)

Cell type: Dopaminergic neurons
